# cytolysis by host of symbiont cells

Organism: Homo sapiens
Source: Harmonizome dataset GO Biological Process Annotations 2025
Set type: biological process
Association: gene-biological process associations from curated gene annotations
Measurement: association by literature curation

Genes (11):
- TTF2 (transcription termination factor 2)
- CFHR1 (complement factor H related 1)
- APOL1 (apolipoprotein L1)
- DEFB130A (defensin beta 130A)
- LTF (lactotransferrin)
- ROMO1 (reactive oxygen species modulator 1)
- CHAMP1 (chromosome alignment maintaining phosphoprotein 1)
- SPAG11B (sperm associated antigen 11B)
- CFHR5 (complement factor H related 5)
- SLC48A1 (solute carrier family 48 member 1)
- CFHR2 (complement factor H related 2)

Link: http://amigo.geneontology.org/amigo/term/GO:0051838
